regulation of autophagy
Homo sapiens, miEAA, miRPathDB GO Biological process mature

microRNAs (56):
- hsa-miR-101-3p
- hsa-miR-106a-5p
- hsa-miR-106b-5p
- hsa-miR-107
- hsa-miR-125a-5p
- hsa-miR-125b-5p
- hsa-miR-126-3p
- hsa-miR-128-3p
- hsa-miR-130a-3p
- hsa-miR-130b-3p
- hsa-miR-133b
- hsa-miR-135a-5p
- hsa-miR-138-5p
- hsa-miR-140-5p
- hsa-miR-148a-3p
- hsa-miR-153-3p
- hsa-miR-155-5p
- hsa-miR-15b-5p
- hsa-miR-16-5p
- hsa-miR-17-5p
- hsa-miR-181a-5p
- hsa-miR-182-5p
- hsa-miR-196b-5p
- hsa-miR-199a-3p
- hsa-miR-199a-5p
- hsa-miR-19a-3p
- hsa-miR-200b-3p
- hsa-miR-200c-3p
- hsa-miR-203a-3p
- hsa-miR-20a-5p
- hsa-miR-20b-5p
- hsa-miR-214-3p
- hsa-miR-22-3p
- hsa-miR-221-3p
- hsa-miR-223-3p
- hsa-miR-27a-3p
- hsa-miR-3177-3p
- hsa-miR-331-3p
- hsa-miR-33a-5p
- hsa-miR-34a-5p
- hsa-miR-34c-5p
- hsa-miR-429
- hsa-miR-449a
- hsa-miR-451a
- hsa-miR-494-3p
- hsa-miR-519d-3p
- hsa-miR-595
- hsa-miR-615-3p
- hsa-miR-625-3p
- hsa-miR-656-3p
- hsa-miR-744-5p
- hsa-miR-877-5p
- hsa-miR-892b
- hsa-miR-9-5p
- hsa-miR-93-5p
- hsa-miR-96-5p
